ZML1 binding targets
Arabidopsis thaliana, Plant Cistrome DAP-seq (O'Malley et al. 2016)

Family: C2C2gata
Product: ZIM-like 1
GEO sample: GSM1925221
Assay: DAP-seq on native, methylated leaf genomic DNA
Peaks: 661
Target rule: peak summit from 1,000 bp upstream to 200 bp downstream of the gene start

Genes with a peak near their start (191):
AT5G10340, dNK, AT5G42860, AT3G06870, AT2G42710, AT1G04840, MEE40, AT1G17670, AT1G76460, TSO1, AT4G38490, AT2G22230, AT2G43960, AT3G15300, AT3G10580, NDF5, NdhO, AT1G20110, GRXS13, AT3G17140, AT3G41762, VSR1, AT3G23260, TRFL7, APG2,
AT5G59080, TASIR-ARF, AT1G28260, AT3G58060, AT3G29010, FBA6, AT2G39000, AT2G32320, GAI, GXMT1, COPT1, HD2B, AT5G44840, GPX6, LAZ1, AT4G34540, AT4G01170, AT1G17545, AGP19, GGPS1, AT3G07730, AT5G58830, BIR1, AT1G32360, AT5G55570,
AT1G64340, AT5G55132, AT1G21738, AT3G14560, AT2G42770, AT4G30760, AT2G04620, AT5G35100, OTP87, AT1G34380, HB-3, UGE1, AT3G27220, EXO84B, FRO7, FHY1, AT3G22770, SUMO5, AT4G02450, AT2G41970, AT5G11280, AT3G49460, AT5G51440, AT2G42780, AT3G17150,
AT1G75050, AT3G25099, HIPL2, AT2G24615, CPR1, ASP3, AT1G54220, STM, AAH, PAP29, AT1G44830, RGF8, AT1G20515, AT3G54910, AT5G59760, AT3G49420, AT3G41979, AT1G73710, MIR166f, AT5G46000, COBL1, AT1G76050, XTH4, AT2G22220, RECA2,
MGP, TRFL5, DDB1A, AT1G07485, AT1G63210, AT3G50685, AT2G29605, AT5G23170, AT1G22730, AT5G03050, AT3G63220, SCAMP3, AT2G21530, PIRL9, AT1G13230, AT1G09130, AT5G49410, AT1G68862, CHX17, AT2G24545, AT1G19397, UBC5, PIRL6, ENODL7, SDF2,
BGLU17, EYE, AT3G60790, AT3G62280, AT2G44330, BGLU40, AT1G52325, AT2G07687, AT1G62760, AT3G29070, AT5G49760, RPT2b, AT3G45220, AT2G34140, PP2-A1, AT2G33435, AT5G37430, AT3G58320, SQS1, AT1G22720, AT3G25290, AT1G80950, AT3G62285, FAB1D, rps15ae,
AT3G61320, PRN, LBD11, AT4G35130, AT3G27230, AT2G30270, AT2G01100, AT4G33490, AT5G58030, DCP5, AT3G61310, AT2G01023, AT2G01010, TFIIIA, AT5G40320, ARF22, AT5G57730, XSP1, RCE1, CIB1, C/VIF1, AGP6, AT3G50550, AT3G56870, AT1G20100,
AT1G52330, AT2G30700, PMS1, AT4G02210, AT2G47830, COPT2, OVA5, AT4G38350, CRT1a, AT5G07170, LCV1, WRKY42, MIR160a, NF-YA5, XTH30, AT5G34930
